Depression Disorder
Homo sapiens, miEAA, HMDD precursor

microRNAs (6):
- hsa-mir-1202
- hsa-mir-185
- hsa-mir-335
- hsa-mir-433
- hsa-mir-491
- hsa-mir-511
